Set: DG(20:1n9/0:0/18:3n3)
Species: Homo sapiens
Database: Harmonizome dataset HMDB Metabolites of Enzymes
Link: http://www.hmdb.ca/metabolites/HMDB56228
Set type: metabolite
Association: protein-metabolite associations by manual literature curation
Measurement: association by literature curation

Genes (108):
- PLEKHM3 (pleckstrin homology domain containing M3)
- PRKCH (protein kinase C eta)
- UNC13C (unc-13 homolog C)
- PLCD4 (phospholipase C delta 4)
- PLPP1 (phospholipid phosphatase 1)
- PLPP2 (phospholipid phosphatase 2)
- PLCG2 (phospholipase C gamma 2)
- DAGLB (diacylglycerol lipase beta)
- RASGRP1 (RAS guanyl releasing protein 1)
- PLCZ1 (phospholipase C zeta 1)
- PLCH1 (phospholipase C eta 1)
- ROCK1 (Rho associated coiled-coil containing protein kinase 1)
- PITPNM1 (phosphatidylinositol transfer protein membrane associated 1)
- MOGAT1 (monoacylglycerol O-acyltransferase 1)
- GAL3ST1 (galactose-3-O-sulfotransferase 1)
- RASGRP2 (RAS guanyl releasing protein 2)
- CDS1 (CDP-diacylglycerol synthase 1)
- PNLIPRP3 (pancreatic lipase related protein 3)
- CEL (carboxyl ester lipase)
- UNC13B (unc-13 homolog B)
- DGKI (diacylglycerol kinase iota)
- RASSF1 (Ras association domain family member 1)
- RAPGEF2 (Rap guanine nucleotide exchange factor 2)
- PRKCB (protein kinase C beta)
- DEF8 (differentially expressed in FDCP 8 homolog)
- SGMS1 (sphingomyelin synthase 1)
- STAC3 (SH3 and cysteine rich domain 3)
- PNLIPRP1 (pancreatic lipase related protein 1)
- PRKCD (protein kinase C delta)
- AKAP13 (A-kinase anchoring protein 13)
- CHPT1 (choline phosphotransferase 1)
- PLCB2 (phospholipase C beta 2)
- KSR2 (kinase suppressor of ras 2)
- LIPC (lipase C, hepatic type)
- VAV2 (vav guanine nucleotide exchange factor 2)
- PLPP3 (phospholipid phosphatase 3)
- DGAT2 (diacylglycerol O-acyltransferase 2)
- SLC27A1 (solute carrier family 27 member 1)
- AWAT1 (acyl-CoA wax alcohol acyltransferase 1)
- PGS1 (phosphatidylglycerophosphate synthase 1)
- LPL (lipoprotein lipase)
- ROCK2 (Rho associated coiled-coil containing protein kinase 2)
- BRAF (B-Raf proto-oncogene, serine/threonine kinase)
- DGAT1 (diacylglycerol O-acyltransferase 1)
- PLCB3 (phospholipase C beta 3)
- DGKQ (diacylglycerol kinase theta)
- TRPC7 (transient receptor potential cation channel subfamily C member 7)
- PNPLA3 (patatin like domain 3, 1-acylglycerol-3-phosphate O-acyltransferase)
- DGKD (diacylglycerol kinase delta)
- LIPE (lipase E, hormone sensitive type)
- CDC42BPB (CDC42 binding protein kinase beta)
- PRKCG (protein kinase C gamma)
- PLCE1 (phospholipase C epsilon 1)
- VAV3 (vav guanine nucleotide exchange factor 3)
- MOGAT2 (monoacylglycerol O-acyltransferase 2)
- PLCB1 (phospholipase C beta 1)
- LIPF (lipase F, gastric type)
- CIT (citron rho-interacting serine/threonine kinase)
- PRKD1 (protein kinase D1)
- DGKA (diacylglycerol kinase alpha)
- CDC42BPA (CDC42 binding protein kinase alpha)
- PRKCA (protein kinase C alpha)
- DGKE (diacylglycerol kinase epsilon)
- RAF1 (Raf-1 proto-oncogene, serine/threonine kinase)
- PNPLA2 (patatin like domain 2, triacylglycerol lipase)
- PRKCQ (protein kinase C theta)
- PCYT1A (phosphate cytidylyltransferase 1A, choline)
- PRKCE (protein kinase C epsilon)
- UNC13A (unc-13 homolog A)
- ARHGEF28 (Rho guanine nucleotide exchange factor 28)
- PRKD2 (protein kinase D2)
- CDS2 (CDP-diacylglycerol synthase 2)
- RASGRP4 (RAS guanyl releasing protein 4)
- PLCG1 (phospholipase C gamma 1)
- DGKB (diacylglycerol kinase beta)
- PRKCI (protein kinase C iota)
- PRKD3 (protein kinase D3)
- DGKK (diacylglycerol kinase kappa)
- PRKCZ (protein kinase C zeta)
- DGKH (diacylglycerol kinase eta)
- PLCD3 (phospholipase C delta 3)
- DGKG (diacylglycerol kinase gamma)
- PNPLA4 (patatin like domain 4, phospholipase and triacylglycerol lipase)
- ARHGAP45 (Rho GTPase activating protein 45)
- ARHGAP29 (Rho GTPase activating protein 29)
- ARAF (A-Raf proto-oncogene, serine/threonine kinase)
- LIPG (lipase G, endothelial type)
- TRPC3 (transient receptor potential cation channel subfamily C member 3)
- PLCH2 (phospholipase C eta 2)
- TNS2 (tensin 2)
- CDC42BPG (CDC42 binding protein kinase gamma)
- ARHGEF2 (Rho/Rac guanine nucleotide exchange factor 2)
- AWAT2 (acyl-CoA wax alcohol acyltransferase 2)
- DAGLA (diacylglycerol lipase alpha)
- MYO9B (myosin IXB)
- PLCB4 (phospholipase C beta 4)
- PLCD1 (phospholipase C delta 1)
- SGMS2 (sphingomyelin synthase 2)
- GMIP (GEM interacting protein)
- PNLIP (pancreatic lipase)
- CDIPT (CDP-diacylglycerol--inositol 3-phosphatidyltransferase)
- PLEKHM1 (pleckstrin homology and RUN domain containing M1)
- TRPC6 (transient receptor potential cation channel subfamily C member 6)
- DGAT2L6 (diacylglycerol O-acyltransferase 2 like 6)
- AGK (acylglycerol kinase)
- PNLIPRP2 (pancreatic lipase related protein 2 (gene/pseudogene))
- KSR1 (kinase suppressor of ras 1)
- MOGAT3 (monoacylglycerol O-acyltransferase 3)
